Wallerian degeneration
Homo sapiens, Enrichr library Rare Diseases AutoRIF Gene Lists

Set type: genes associated with a disease
Resource: https://amp.pharm.mssm.edu/geneshot/

Genes (124):
AIF1, APOE, APP, AQP4, ATF3, AVP, BAX, BDNF, BOLL, C2, C3, C5, C6, C7, CA1, CA2, CA3, CAPS, CASP3, CASP6, CCL2, CCR2, CCS, CD14, CD4,
CD44, CD68, CD86, CHAT, CNP, CNTF, CXCL1, ECD, EGR2, ERBB2, ERBB3, FAS, FGF2, FOS, GAL, GAP43, GDNF, GFAP, GPI, GSK3B, HMOX1, ICAM1, IL10, JAK2, KY,
LAT, LEPR, LGALS1, LGALS3, LIF, MAG, MBP, MIP, MKI67, MMP9, MOG, MPG, MPZ, MTR, MYC, NAPB, NAV1, NES, NGF, NGFR, NMNAT1, NMNAT2, NMNAT3, NODAL, NOS2,
NPY, NRG1, NSF, NUCLEOLIN, PCNA, PGP, PLP1, PMP22, POR, POU3F1, PRKN, PRL, PTGS2, PTH, RAC1, REN, RET, RHO, RHOA, RIDA, RTN4, RTN4R, SARM1, SCD, SEMA3A,
SHH, SIRT1, SNCA, SOD1, SOX10, SOX2, SRC, STAT3, TCF3, TG, TGFB1, THY1, TLR2, TLR3, TLR4, TNF, TRH, TRPM2, TUB, UBE4B, UCHL1, VCP, VIP, ZNRF1
